Organism: Homo sapiens
Source: TransmiR v3, ChIP-seq

Level 1: binding at a predicted promoter (64):
- hsa-mir-10394
- hsa-mir-10396b
- hsa-mir-10399
- hsa-mir-10401
- hsa-mir-12119
- hsa-mir-12126
- hsa-mir-12136
- hsa-mir-1244-1
- hsa-mir-1302-10
- hsa-mir-197
- hsa-mir-21
- hsa-mir-22
- hsa-mir-30c-1
- hsa-mir-30e
- hsa-mir-3124
- hsa-mir-3143
- hsa-mir-3648-1
- hsa-mir-3679
- hsa-mir-3913-1
- hsa-mir-3913-2
- hsa-mir-3940
- hsa-mir-4485
- hsa-mir-4496
- hsa-mir-4508
- hsa-mir-4530
- hsa-mir-4638
- hsa-mir-4642
- hsa-mir-4677
- hsa-mir-4690
- hsa-mir-4728
- hsa-mir-4738
- hsa-mir-4754
- hsa-mir-4755
- hsa-mir-4793
- hsa-mir-4999
- hsa-mir-5004
- hsa-mir-5087
- hsa-mir-5188
- hsa-mir-548f-3
- hsa-mir-548i-2
- hsa-mir-548t
- hsa-mir-5692c-2
- hsa-mir-5698
- hsa-mir-6073
- hsa-mir-6077
- hsa-mir-640
- hsa-mir-6505
- hsa-mir-658
- hsa-mir-671
- hsa-mir-6724-1
- hsa-mir-6724-2
- hsa-mir-6724-3
- hsa-mir-6724-4
- hsa-mir-6802
- hsa-mir-6803
- hsa-mir-6804
- hsa-mir-6810
- hsa-mir-6842
- hsa-mir-6859-2
- hsa-mir-6877
- hsa-mir-7-3
- hsa-mir-7705
- hsa-mir-7850
- hsa-mir-8089

Level 2: binding at a promoter supported by high-throughput data (112):
- hsa-mir-4721
- hsa-mir-6735
- hsa-mir-148b
- hsa-mir-6133
- hsa-mir-6834
- hsa-mir-4781
- hsa-mir-1248
- hsa-mir-6812
- hsa-mir-623
- hsa-mir-6884
- hsa-mir-616
- hsa-mir-5009
- hsa-mir-1285-1
- hsa-mir-3656
- hsa-mir-5091
- hsa-mir-6793
- hsa-mir-3607
- hsa-mir-3916
- hsa-mir-4723
- hsa-mir-6728
- hsa-mir-940
- hsa-mir-4666a
- hsa-mir-4315-1
- hsa-mir-6785
- hsa-mir-6758
- hsa-mir-6791
- hsa-mir-3157
- hsa-mir-553
- hsa-mir-186
- hsa-mir-4295
- hsa-mir-4730
- hsa-mir-6797
- hsa-mir-636
- hsa-mir-3654
- hsa-mir-6889
- hsa-mir-5001
- hsa-mir-611
- hsa-mir-6839
- hsa-mir-4315-2
- hsa-mir-643
- hsa-mir-5089
- hsa-mir-647
- hsa-mir-580
- hsa-mir-6894
- hsa-mir-7111
- hsa-mir-3192
- hsa-mir-6752
- hsa-mir-659
- hsa-mir-6878
- hsa-mir-3163
- hsa-mir-6840
- hsa-mir-6862-2
- hsa-mir-548l
- hsa-mir-6742
- hsa-mir-4435-2
- hsa-mir-4748
- hsa-mir-6895
- hsa-mir-6806
- hsa-mir-320b-2
- hsa-mir-361
- hsa-mir-6847
- hsa-mir-32
- hsa-mir-942
- hsa-mir-4745
- hsa-mir-2277
- hsa-mir-6783
- hsa-mir-6826
- hsa-mir-769
- hsa-mir-612
- hsa-mir-3162
- hsa-mir-6733
- hsa-mir-593
- hsa-mir-4639
- hsa-mir-4515
- hsa-mir-6851
- hsa-mir-3153
- hsa-mir-5094
- hsa-mir-6844
- hsa-mir-6831
- hsa-mir-6516
- hsa-mir-555
- hsa-mir-6780b
- hsa-mir-6866
- hsa-mir-4517
- hsa-mir-1304
- hsa-mir-3655
- hsa-mir-6801
- hsa-mir-6781
- hsa-mir-630
- hsa-mir-6741
- hsa-mir-4727
- hsa-mir-3165
- hsa-mir-1914
- hsa-mir-3677
- hsa-mir-8063
- hsa-mir-140
- hsa-mir-548e
- hsa-mir-548u
- hsa-mir-6786
- hsa-mir-6859-3
- hsa-mir-627
- hsa-mir-6854
- hsa-mir-4782
- hsa-let-7i
- hsa-mir-638
- hsa-mir-2909
- hsa-mir-761
- hsa-mir-6873
- hsa-mir-3122
- hsa-mir-4258
- hsa-mir-1236
- hsa-mir-6743

Transcription factor: ELF4 (E74 like ETS transcription factor 4)
